Organism: Homo sapiens
Source: Enrichr library Rummagene transcription factors
Set type: gene sets mined from supplementary tables of open-access papers
Resource: https://rummagene.com/

Genes (12):
BBS9, NRL, OFD1, OTX2, PDE6A, POMGNT1, PRDM13, PROM1, PRPF3, PRPF8, PRPH2, RBP3

Set: PMC7991091-Table 1.DOCX-0-NR2E3 NR2E3
Study: PMC7991091
